Organism: Bos taurus
Source: Gene Ontology annotations
Aspect: biological process
Evidence codes: IBA biological aspect of ancestor; IEA electronic annotation

Genes annotated directly (3):
- SLC5A1 (solute carrier family 5 member 1): involved in, IBA
- HNF1A (HNF1 homeobox A): involved in, IEA
- SLC5A4 (solute carrier family 5 member 4): involved in, IBA

GO term: renal D-glucose absorption
A renal system process in which D-glucose is taken up from the collecting ducts and proximal and distal loops of the nephron. In non-mammalian species, absorption may occur in related structures.
Identifier: GO:0035623
Synonyms: glucose reabsorption; nephron glucose absorption; renal glucose absorption
Parent terms: is a renal absorption; is a D-glucose transmembrane transport
